# SMY1

Organism: Saccharomyces cerevisiae
Source: YeastEnrichr library PPI Hubs BioGRID 2018
Set type: interaction partners of the named gene

Genes (121):
- PDS5 (sister chromatid cohesion factor PDS5)
- NOT3 (CCR4-NOT core subunit NOT3)
- ENT2 (epsin)
- FRT1 (Frt1p)
- YCK1 (serine/threonine protein kinase YCK1)
- GYP5 (GTPase-activating protein GYP5)
- ZIP1 (Zip1p)
- YVC1 (Yvc1p)
- NAB2 (mRNA-binding protein NAB2)
- DYN1 (dynein heavy chain)
- EXO84 (exocyst subunit EXO84)
- VPS52 (Vps52p)
- SPP1 (Spp1p)
- KIP1 (Kip1p)
- NIP100 (Nip100p)
- SMY1 (Smy1p)
- SBP1 (Sbp1p)
- SPC72 (gamma-tubulin complex subunit SPC72)
- SKN7 (kinase-regulated stress-responsive transcription factor SKN7)
- GON7 (chromatin DNA-binding EKC/KEOPS complex subunit GON7)
- TYE7 (Tye7p)
- SNX41 (Snx41p)
- MPT5 (Mpt5p)
- SNF2 (SWI/SNF catalytic subunit SNF2)
- NCA2 (Nca2p)
- RPC19 (DNA-directed RNA polymerase core subunit RPC19)
- TPK2 (cAMP-dependent protein kinase catalytic subunit TPK2)
- DHH1 (DExD/H-box ATP-dependent RNA helicase DHH1)
- IVY1 (Ivy1p)
- VPS20 (ESCRT-III subunit protein VPS20)
- ATG11 (autophagy protein ATG11)
- MPP10 (rRNA-processing protein MPP10)
- SEN1 (DNA/RNA helicase SEN1)
- ESC1 (Esc1p)
- VFA1 (Vfa1p)
- SVL3 (Svl3p)
- PEA2 (Pea2p)
- RAD26 (DNA-dependent ATPase RAD26)
- YSP2 (Ysp2p)
- NIP1 (translation initiation factor eIF3 core subunit c)
- YET3 (Yet3p)
- NUP188 (Nup188p)
- KAR3 (Kar3p)
- BUD6 (formin-mediated actin nucleation enhancer)
- GIM4 (tubulin-binding prefolding complex subunit GIM4)
- ATP7 (F1F0 ATP synthase subunit d)
- PSP1 (Psp1p)
- YAP6 (Yap6p)
- SPO14 (phospholipase D)
- NNF1 (MIND complex subunit NNF1)
- SEC2 (guanine nucleotide exchange factor SEC2)
- SSB2 (Hsp70 family ATPase SSB2)
- SCD5 (Scd5p)
- EBP2 (Ebp2p)
- STV1 (H(+)-transporting V0 sector ATPase subunit a)
- MPS3 (Mps3p)
- MAD1 (coiled-coil domain-containing protein MAD1)
- MGE1 (mitochondrial nucleotide exchange factor MGE1)
- GCR1 (transcription regulator GCR1)
- VAB2 (Vab2p)
- MCM16 (Mcm16p)
- STB2 (Stb2p)
- YTA6 (putative AAA family ATPase YTA6)
- ATG1 (serine/threonine protein kinase ATG1)
- NDL1 (Ndl1p)
- HSK3 (Hsk3p)
- LGE1 (Lge1p)
- APC11 (anaphase promoting complex subunit 11)
- FMP27 (Fmp27p)
- MYO2 (myosin 2)
- TOP1 (DNA topoisomerase 1)
- RCF1 (respiratory supercomplex assembly factor RCF1)
- CRM1 (exportin CRM1)
- CTF19 (Ctf19p)
- HDA2 (Hda2p)
- CHA4 (Cha4p)
- SPC19 (Spc19p)
- KEL1 (Kel1p)
- BIL1 (Bil1p)
- TEA1 (Tea1p)
- STP22 (ubiquitin-binding ESCRT-I subunit protein STP22)
- REC107 (Rec107p)
- COY1 (CCAAT displacement transcription factor COY1)
- SNX4 (Snx4p)
- SCP160 (Scp160p)
- VMA5 (H(+)-transporting V1 sector ATPase subunit C)
- MDM1 (Mdm1p)
- CDC3 (septin CDC3)
- LNP1 (Lnp1p)
- CCR4 (CCR4-NOT core exoribonuclease subunit CCR4)
- HOB2 (Hob2p)
- ACT1 (actin)
- NUF2 (kinetochore-associated Ndc80 complex subunit NUF2)
- SPC24 (kinetochore-associated Ndc80 complex subunit SPC24)
- SEC4 (Rab family GTPase SEC4)
- ATG17 (protein kinase regulatory subunit ATG17)
- TPK1 (cAMP-dependent protein kinase catalytic subunit TPK1)
- BNR1 (formin BNR1)
- VAM7 (Vam7p)
- SAC3 (Sac3p)
- RPA190 (DNA-directed RNA polymerase I core subunit RPA190)
- PUF3 (mRNA-binding protein PUF3)
- IMH1 (Imh1p)
- RLF2 (Rlf2p)
- SNF1 (AMP-activated serine/threonine-protein kinase catalytic subunit SNF1)
- LPX2 (Lpx2p)
- ULP1 (SUMO protease ULP1)
- YPL216W (uncharacterized protein)
- YAF9 (YEATS domain-containing protein YAF9)
- YCK2 (serine/threonine protein kinase YCK2)
- ISW1 (chromatin-remodeling ATPase ISW1)
- PFD1 (prefolding complex chaperone subunit)
- VPS60 (Vps60p)
- MYO1 (myosin 1)
- PKP2 (protein kinase PKP2)
- NKP2 (Nkp2p)
- DID2 (Did2p)
- END3 (End3p)
- SED5 (t-SNARE syntaxin)
- LAM4 (Lam4p)
- GZF3 (Gzf3p)
